Transcription factor: NR1I2 (nuclear receptor subfamily 1 group I member 2)
Species: Homo sapiens
Database: ChEA3 tissue library, prostate
Content: genes co-expressed with the factor in samples of this tissue

Co-expressed genes (300):
RP11-299J3.6 RP11-1E1.2 HNRNPKP5 RP11-543B16.1 RBP2 RP11-420C9.1 CTD-2325A15.3 RBMXP4 ZBTB12BP KRT18P34 RP11-379F4.1 RPSAP70 RP11-40B20.1 RP11-1365D11.1 MGARP RP11-115L11.1 RP3-469D22.1 ATP5MC1P3 COL6A4P2 RP11-397E7.4 RP11-434H6.2 CFAP90 CHST13 SLC10A4 UROC1
UQCRBP3 ERICH6 NAT8B TRIM61 AC125238.3 PRSS44P CDK4P1 DDX11L2 PRSS42P AC068134.10 SNX25P1 CAPSL RPSAP19 FAM86MP RP11-401N16.2 KLKB1 IGSF10 RASL11B VAX2 RP11-348H3.2 RP11-231E6.3 CRHBP DKK2 TULP1 PDCL3P4
RPS3AP6 RPS27 RP11-731D1.3 C1GALT1C1L FAM53A HMGB1P31 BTLA AC012358.4 RRH ANKDD1B CTD-2593A12.3 UBTFL8 RP4-633H17.2 LIN28AP1 AC016561.1 AC092578.1 RP11-369K17.2 ACOT12 MTND3P16 MTND4LP17 RP4-801G22.3 RP4-771M4.2 RP11-690C23.3 C1orf185 RP11-756P10.1
H1-8 CYCSP12 AQP12A RP4-682E18.1 RPS17P1 RP11-270B14.1 SPINK8 CFAP96 AQP12B BCL2L12P1 AC007969.4 PABPC4L RP3-336K20__B.2 RP11-122G18.9 CPA3 COL6A6 Z95704.3 MSGN1 AC096649.1 GUSBP4 RP3-522D1.2 AC092159.1 DPPA2P3 UBL5P3 RPL3P13
MCFD2P1 RP11-373N24.2 ASS1P7 MAS1L NRROS TNN RP11-136I13.1 AC016753.1 MRPL50P1 AC092933.3 RP11-98D18.7 RP11-432M8.18 VN1R13P RP11-480D4.4 SEMA5B SMIM43 GTF3AP1 PABPC1P7 ELOCP21 C3orf22 AC005041.11 CTD-2301A4.1 PRSS46P FAM170A CTXN3
RP11-517B11.6 MRPL57P3 RP11-447H19.4 GUSBP6 RP11-731C17.1 TRPC3 CTC-447K7.1 AC069213.4 MTND4LP9 RP11-451H23.1 NPY5R RP11-435F17.3 EIF3KP1 A4GNT SLC9C2 RP5-837O21.2 RP11-416H1.1 RPL6P9 CTD-2522B17.8 DUX4L9 RP11-492I2.1 RPL23AP40 RP11-478C6.1 RP11-440D17.5 ROPN1
DAP3P2 AC110615.1 C4orf50 MARK3P3 OR13Z3P OR7E122P TNRC18P1 SEPHS1P6 RPL7P17 CTC-563A5.4 AOX3P RP3-520B18.1 TIMM8AP1 IL17B RP11-550I24.3 RP11-648M2.1 RP11-177C12.1 BRD9P2 GNAT1 RP11-1134I14.2 CACNG2 ZNF876P ZDHHC19 TVP23BP1 RP11-449H3.2
RPSAP39 C5orf52 GTF2F2P1 SNTG2 GPBAR1 MTCO2P21 SMIM23 RP11-708J19.3 HTR1F GYPE RP11-332L8.1 HSD3BP3 RP11-573D15.1 CFAP100 ABCG5 RP11-669B18.1 SNAI1P1 CFAP99 POU4F3 RP11-457M11.6 RXFP3 RP11-72K17.1 CTD-3214H19.12 RP11-123J14.4 RP11-206P5.2
RPL21P42 IL38 HSPE1P23 KRT18P63 AC007919.19 MTND5P25 AC015977.5 COX6B1P5 TMED10P2 CRYBA2 GJC2 AC096921.2 RP11-466G12.2 RP11-10L12.1 RP11-39E3.4 RPL17P17 RP4-612B18.3 CTD-2235C13.1 DMGDH RP11-57B24.1 RP1-223H12.5 BCL9P1 RP11-764I5.1 SLC25A31 HPGDS
PRSS50 OR14L1 RP11-447L10.1 HELT SLC17A3 ACTG1P1 RP11-530A18.1 RP11-472B18.1 AC024937.6 RP11-478C6.6 CD200R1 TRIML1 ALLC STK32B HMGB3P3 GAPDHP47 ALG1L6P RAX2 DDX11L10 SPZ1 MED28P3 CTD-2275D10.2 COX20P2 CTD-2124B8.2 GABRG1
ZNF33CP CRYGS SOX30 RP11-546B8.3 SETP11 SHOX2 SLC31A1P1 ANKRD18DP GPX5 TMPRSS11GP HMGA1P2 ZNF474 AXDND1 PRDX2P3 ALK AC021106.1 RP11-390G14.1 RP11-10K17.3 GMPSP1 ANKRD53 P2RY12 RP11-241K18.2 CYTL1 RP11-798K23.5 BGLAP
CLDN14 ALG1L7P CIMIP2C AC011242.5 LRRC14B REN RP11-723O4.6 EEF1A1P25 RPS7P10 CFAP184 RP11-157J24.1 DNASE1L3 KRT18P15 RP11-480I12.2 ROPN1L HUS1B RP11-780M14.1 RPL23AP21 RP11-72M10.4 CTD-2195M15.1 ZPBP2 ABCG2 DDTP1 TACR1 FAHD2CP
